CAMTA1 (calmodulin binding transcription activator 1)
Homo sapiens, ChEA3 tissue library, brain

Content: genes co-expressed with the factor in samples of this tissue

Co-expressed genes (300):
RBFOX1, HSPA12A, KRT222, GABRG2, SYT1, GABRB2, ATP2B3, ACSL6, TCEAL6, KCNA1, KIF3A, NCOA7, GABRA1, SULT4A1, ATP2B2, GFOD1, HCN1, SCN2A, ERICH3, HTR2A, BTBD8, MAP7D2, ANK3, NEGR1, CADM2,
SLITRK4, SNAP91, CREG2, PRNP, SNAP25, GPM6A, PREPL, DNM3, ATP8A2, IPCEF1, CDS1, VSNL1, NAP1L2, HLF, CHN1, OPCML, GRIN2A, DPP6, KCNA2, MICU3, OLFM1, RGS7BP, RTN1, NTM, MAP1A,
CAMK1D, SYN2, ZNF365, PRKCE, FBXW7, NAPB, TCEAL5, ARFGEF3, PLCB1, PPP3CA, SGIP1, CPEB3, SV2B, RPH3A, GNAO1, KIF5C, DLGAP1, SCN8A, PRKACB, UNC13A, ELMOD1, DYNC1I1, C11orf87, RAB6B, PRKCB,
PPP2R2C, MEF2C, LMO4, CNNM1, PPM1K, NECAB1, DNAJC6, KLC1, CAMK2B, CNKSR2, KCNC2, CKMT1B, PPFIA2, DOCK3, NRXN1, CRACDL, RCAN2, PCLO, ST8SIA3, KCNQ5, EPB41L1, PPP3R1, TCEAL2, NDRG4, THRB,
SLC12A5, ITPR1, PEX5L, GRAMD1B, CALM1, RASGRF1, NSF, KCNK1, SNPH, FGF12, TTLL7, KCNB1, ATP6V0A1, GABARAPL1, MOAP1, NRN1, KCNMA1, FRRS1L, CACNA1A, FRMPD4, KIAA0513, CCK, HPCAL4, ADAM22, SCN3B,
SCN2B, KIF5A, NAP1L3, DIRAS2, YWHAH, NPM2, CBLN2, SLC4A10, PNMA3, SPARCL1, SLC7A14, LONRF2, KCNJ3, CHRM3, AK5, SLC24A2, IGIP, VSTM2A, CLCN4, TMEM130, KCTD16, CAMK2N1, MAP9, RGS7, MYO5A,
MYRIP, NPTN, STXBP5L, YWHAG, PIK3R1, SLC60A1, PLCXD3, ATP9A, RASGEF1A, BEX5, PCDH7, TMOD2, PPP3CB, OPTN, RAB11FIP4, SYP, GPRASP1, OGDHL, SVOP, CD47, OSBPL1A, NAP1L5, CACNB4, SUSD4, PNMA8B,
ASIC2, SCN1A, RTN4, SERPINI1, NMNAT2, KNDC1, CAMK2G, CNTN1, HIVEP2, EPHB6, ADAM23, GUCY1B1, SORL1, GALNT9, BRINP1, SYT7, AAK1, ENO2, AMIGO1, ZFYVE28, BSN, PCNX2, GAS7, LRFN5, DCLK1,
GLS, PRUNE2, CELF4, RIMS3, IDS, KCNJ9, ARHGAP26, RTN3, FRY, CAMKK1, KCNS2, ZNF385B, NR3C2, CLVS2, REPS2, EHD3, KCNH1, ANKS1B, GABBR2, NEBL, GRM5, PHF24, HTR5A, JPH4, DLG2,
TESPA1, CLSTN1, SH3GL2, ATP2B1, ITSN2, CYP4X1, CKMT1A, DNM1, KIAA1549L, SOHLH1, CALM3, ADCY1, HS6ST3, MYT1L, SCG5, SYT13, THY1, TMX4, BRINP2, CACNG8, PTK2B, OXR1, ARHGAP20, RIMS1, SNX10,
RAB3C, PDE8B, PURA, SLC6A17, RUNDC3B, LSAMP, CAMK2A, TPD52, ATP6V1G2, JAKMIP1, STX1B, MAPT, PAK1, PTPRT, SPOCK2, GABRA2, RUNDC3A, DLGAP2, NEURL1, MFSD6, PPP2R2B, BEND6, SCAMP5, TRHDE, MAP7,
RNF11, CYFIP2, KCND2, RAP1GAP2, STXBP1, SMARCA2, TMEM179, PAK3, PPP1R12B, RGS4, RP5-1187M17.10, NDFIP1, MT-ND3, GRIA2, PITPNM3, PSD3, RORB, SLC6A7, GCC2, SLC9A6, MADD, TPPP, RETREG1, SSTR3, CORO6
